# p53-ps

Organism: Rattus norvegicus
Source: miEAA, miRTarBase mature

microRNAs (1):
- rno-miR-34c-5p
